Organism: Macaca mulatta
Source: Gene Ontology annotations
Aspect: biological process
Evidence codes: IEA electronic annotation

Genes annotated directly (3):
- SLC17A9 (solute carrier family 17 member 9): involved in, IEA
- SLC22A1 (solute carrier family 22 member 1): involved in, IEA
- SLC22A2 (solute carrier family 22 member 2): involved in, IEA

Further genes annotated to more specific terms (27):
- SLC25A31 (solute carrier family 25 member 31)
- SLC25A51 (solute carrier family 25 member 51)
- SLC28A3 (solute carrier family 28 member 3)
- SLC19A1 (solute carrier family 19 member 1)
- SLC46A2 (solute carrier family 46 member 2)
- SLC25A23 (solute carrier family 25 member 23)
- SLC33A1 (solute carrier family 33 member 1)
- LRRC8B (leucine rich repeat containing 8 VRAC subunit B)
- SLC28A2 (solute carrier family 28 member 2)
- LRRC8E (leucine rich repeat containing 8 VRAC subunit E)
- LRRC8C (leucine rich repeat containing 8 VRAC subunit C)
- SLC25A5 (solute carrier family 25 member 5)
- SLC25A24 (solute carrier family 25 member 24)
- SLC25A42 (solute carrier family 25 member 42)
- SLC29A2 (solute carrier family 29 member 2)
- LOC719811 (ADP/ATP translocase 3)
- SLC25A52 (solute carrier family 25 member 52)
- SLC28A1 (solute carrier family 28 member 1)
- SLC25A53 (solute carrier family 25 member 53)
- LRRC8A (leucine rich repeat containing 8 VRAC subunit A)
- SLC25A41 (solute carrier family 25 member 41)
- SLC25A43 (solute carrier family 25 member 43)
- SLC29A3 (solute carrier family 29 member 3)
- SLC25A4 (solute carrier family 25 member 4)
- SLC35B3 (solute carrier family 35 member B3)
- SLC25A17 (solute carrier family 25 member 17)
- SLC35B2 (solute carrier family 35 member B2)

GO term: purine-containing compound transmembrane transport
The process in which a purine-containing compound is transported across a membrane. A purine-containing compound is any compound that contains purine or a formal derivative thereof.
Identifier: GO:0072530
Synonyms: purine-containing compound membrane transport
Parent terms: is a transmembrane transport; is a nitrogen compound transport
Child terms with annotated genes: purine nucleoside transmembrane transport (3); acetyl-CoA transmembrane transport (1); coenzyme A transmembrane transport (2); NAD transmembrane transport (4); mitochondrial ADP transmembrane transport (6); purine nucleotide import into lysosome (1); 5'-adenylyl sulfate transmembrane transport (2); 3'-phospho-5'-adenylyl sulfate transmembrane transport (2); guanine nucleotide transmembrane transport (6); purine nucleobase transmembrane transport (5); mitochondrial ATP transmembrane transport (8)
